microRNA set: type I interferon-mediated signaling pathway (GO:0060337)
Species: Rattus norvegicus
Database: miEAA, GO Annotations indirect mature

microRNAs (1):
rno-miR-146a-5p
